Organism: Homo sapiens
Source: Probes & Drugs

Targets (10):
- MELK (maternal embryonic leucine zipper kinase): inhibitor; biochemical pActivity 5.59
- MARK3 (microtubule affinity regulating kinase 3): inhibitor; biochemical pActivity 5.7
- CIT (citron rho-interacting serine/threonine kinase): inhibitor; biochemical pActivity 5.83
- CHEK2 (checkpoint kinase 2): inhibitor; biochemical pActivity 8.94
- PHKG2 (phosphorylase kinase catalytic subunit gamma 2): inhibitor; biochemical pActivity 7.68
- CLK4 (CDC like kinase 4): inhibitor; biochemical pActivity 6.92
- CHEK1 (checkpoint kinase 1): biochemical pActivity 6.72
- SPHK1 (sphingosine kinase 1): inhibitor
- CDC42BPB (CDC42 binding protein kinase beta): inhibitor; biochemical pActivity 6.0
- CLK1 (CDC like kinase 1): inhibitor; biochemical pActivity 6.79

Compound: CCT241533
